DisGeNET Gene-Phenotype Associations
Organism: Homo sapiens
Source: Harmonizome
Gene-phenotype associations sourced from curated repositories, GWAS catalogues, animal models and the scientific literature

AGXT (Retinal Crystals)
CDK14, CYP19A1, GML, SLCO1B1, TRIM4 (Estrone Measurement)
BMAL1, FADS2, HFE, TF, TMPRSS6 (Transferrin Measurement)
ATP1A3, TSPEAR (Maternal Seizures)
TF (Transferrin Variant)
APOA1, BCHE (Cardiac Death; disease cluster belonging to disease group cardiovascular (Genetic Association Database))
ABO, ST3GAL4 (E-Selectin Measurement; An e-selectin measurement is the quantification of e-selectin typically measured in serum. E-selectin is a cell adhesion molecule expressed only on endothelial cells activated by cytokines. Like other selectins, it plays an important part in inflammation. In humans. It is also used as a cancer biomarker. (Experimental Factor Ontology, EFO_0004575))
FZD4, LRP5, RHO, TREX1, TSPAN12 (Retinal Exudates)
RAI1 (Sleep-Wake Inversion)
FLNB (Absent Humerus; Missing humerus bone associated with congenital failure of development. (Human Phenotype Ontology, HP_0003862))
ABCA4, BEST1, PROM1, RIMS1, ZFYVE26 (Retinal Flecking)
ADA, DCLRE1C, IL2RG (Tonsil Absent)
CNTN5, DEFB1 (Kynurenine Measurement)
ABAT, ATXN7, CHRNB2, PMP22, TTPA (Reflex, Pendular)
MB (Tissue Anoxia)
FAS, OXT (Taste, Metallic)
GABRA1, SCN1A, SCN1B, SCN9A, SLC12A5 (Hemiclonic Seizures)
LUZP2, MECOM, MUC1, SHROOM3, TRIM46, TRPM6 (Magnesium Measurement)
CRP, DNER (Cardiac Pain)
C3, CFH (Complement Deficiency; A primary immunodeficiency disease that is the result in a mutation of a gene encoding one of the thirty complement system proteins, produced predominantly in liver, which function to defend against infection and produce inflammation. (Human Disease Ontology, DOID_626))
CADPS2, HTT (Sulfate Measurement)
MTOR, PAFAH1B1, QARS1 (Ectopic Tissue)
ASPG, GLS2, MIP, RBMS2, SPRYD4 (Glutamine Measurement)
ABAT, ATXN7, CHRNB2, PMP22, TTPA, XPA (Palmo-Mental Reflex)
HYKK (Cotinine Measurement)
LRP2 (Disease Recurrence; The recurrence of a disease after treatment (Experimental Factor Ontology, EFO_0004952))
ASPG, PRKN (Lysine Measurement)
ASPG, CCT4, SUMF2 (Methionine Measurement)
BCL2L14, LRP6 (Enamel Defects)
INPP5E, LONP1 (Absent Epiphyses)
